# NR2C2 (nuclear receptor subfamily 2 group C member 2)

Organism: Homo sapiens
Source: ChEA3 tissue library, lymphatic
Content: genes co-expressed with the factor in samples of this tissue

Co-expressed genes (300):
RNF24, FBXW2, CTC1, NPM1P14, HES7, SCAND3, CSKMT, AAK1, TRO, RP11-701H24.9, DKC1, CDC5L, MS4A6A, DCP2, IL6STP1, TMEM107, NDUFS7, ZMYM2, TXNDC16, RPL23A, C19orf44, MIGA1, C19orf48P, SIAE, FSD2,
TM2D1, RACK1, RBMX, RANBP1, GNRHR2, ASB1, GNPTAB, RABGGTB, SETP5, NOP56, FASTKD4, TAF1D, TMC5, FPR2, FTH1P3, UBE4B, SULT1B1, ZNF429, SOS2, UST, C2orf42, TMEM170B, TLR8, EEF1A1P5, CCAR1,
RC3H2, TRIM25, CSF2RA, PILRA, KIAA0232, NLRP12, AP5B1, RARB, KCTD19, ZC3HAV1, MTO1, EXD1, PANK2, RP1-232L22__B.1, GNL3, ATXN1, IGF1R, STAT5B, CH17-260O16.1, ST8SIA4, RPL7P21, PHB2, AC108868.3, PIKFYVE, FOXO1,
ANKUB1, NLRP6, BLTP3A, NIF3L1, HPS6, CLEC4E, YWHAZP3, CDS2, EFL1P1, PRMT3, RPL21, RP11-212P7.1, OTUD6A, UTP14C, FTH1P20, KLF13, TUBBP2, FEM1B, ZBTB39, TXNL4A, ZZEF1, UBE2W, H2BC21, ZNF106, SCUBE2,
CTD-2647E9.1, RP11-849F2.10, GCA, PGLYRP1, MS4A6E, ISM1, YIPF6, STX11, EXTL3, EVI5, B9D1, NOP58, SLC24A4, RP11-514O12.4, GALK2, AC007040.11, ZBTB7A, IGHV3-74, IGHV3-23, ZNF641, DNM3, SFT2D3, EMC3-AS1, RPRD2, RCOR1,
NAA50, CBL, ZNF736, UBAP2L, RP11-526A4.1, RRAGD, SSR4P1, CD300LB, SSH2, APAF1, PPARA, MAGED4, RP4-539M6.19, SPP2, DDX39B, CRIPTOP6, VNN3P, ETV2, COX7C, FOXK1, BRWD3, CUL3, FCGR2A, HTT, SRP68,
NR3C1, PRDM11, MTHFR, FTH1P10, LITAF, IL10RB, EIF4A2, CTD-2319I12.10, PRR14L, ADCY3, SORL1, ZNF516, LGMNP1, SPPL2B, WDR37, ATP11C, DDI2, MAP3K2, DENND11, MEPCE, TAF8, VCAM1, KCNK3, MORN3, CLEC7A,
TFEC, DIP2B, MAP2K4, SEMA4D, LIPA, UBAP2, CYP2D7, NOTO, SNHG32, STMN1P1, POLR2CP1, CH17-385C13.2, FCHO2, HGF, IL6R, USP17L24, USP17L25, USP17L26, RP11-46A10.6, CRIPTOP5, CHST11, RP11-117N2.2, RP11-472B18.1, BEST1, OR14K1,
ZNF208, MPRIPP1, RP11-261C10.8, TMEM212, PUDPP2, CTC-575C13.3, CTD-2561J22.3, RP11-326E7.1, ZFYVE9P1, TBC1D3JP, KRT8P31, MEMO1P1, DNAAF8, NOL9, TEX101, RP11-540D14.8, RP13-383K5.4, ROBO2P1, HK2P1, ARHGAP12, RP11-536C10.12, OR2AH1P, PDILT, XXBAC-BPG248L24.12, CBX3P1,
C1orf52, TCEAL6, FAM90A22, FABP5P11, DNM1P47, PROCA1, CBX3P9, SNURF, MARK2, RP11-397G5.2, RP11-817O13.1, USP17L27, USP17L28, USP17L29, USP17L30, RP11-719C20.1, PAFAH1B1, RP11-61G24.1, RFC3P1, CTD-2197M16.1, IGHVII-15-1, RP11-289E15.1, RP5-884M20.4, LARP1BP3, MTND6P33,
FTH1P11, CDY11P, CTBP2P8, UNC93B3, LSM6P2, DEFA11P, RP11-68L18.2, MAPK14, FADS6, TTC23L, CTC-329H14.1, OR5BN2P, UBXN7, RP5-837O21.8, RP11-200A13.3, RP11-47G11.2, RP11-518K17.4, RP11-756D7.1, ZNF788P, OR5D15P, SFTPA3P, RP11-480D4.5, RP11-1072C15.7, KRTAP13-5P, AC006328.9,
UQCRHP4, USP17L5, RP11-646E18.3, AP000350.8, TRDJ1, OR51A8P, RP11-550A9.1, BUD13P1, AC063979.1, TRBJ2-3, AE000659.41, OR6C5P, AL133475.1, OR2AQ1P, RP3-495O10.1, RP11-1299A16.1, ZYXP1, DNM1P24, RP11-790I12.3, RP11-489M13.2, CTD-2335O3.2, OR6C72P, RP11-30P21.2, OR6C73P, RP11-791G16.5
